Gene set: monocarboxylic acid transmembrane transporter activity
Species: Homo sapiens
Database: Harmonizome dataset GO Molecular Function Annotations 2025
Description: Catalysis of the transfer of monocarboxylic acids from one side of the membrane to the other. A monocarboxylic acid is an organic acid with one COOH group. (Gene Ontology, GO_0008028)
Link: http://amigo.geneontology.org/amigo/term/GO:0008028
Set type: molecular function
Association: gene-molecular function associations from curated gene annotations
Measurement: association by literature curation

Genes (47):
ABCB11, ABCG2, AKR1C4, CEACAM1, MFSD2A, MPC1, MPC1L, MPC2, NHERF1, SLC10A1, SLC16A1, SLC16A11, SLC16A13, SLC16A14, SLC16A2, SLC16A3, SLC16A4, SLC16A5, SLC16A6, SLC16A7, SLC16A8, SLC16A9, SLC1A4, SLC22A13, SLC26A6,
SLC27A1, SLC27A4, SLC27A6, SLC32A1, SLC43A3, SLC51B, SLC5A12, SLC5A6, SLC5A8, SLC6A1, SLC6A11, SLC6A12, SLC6A13, SLC6A6, SLC7A14, SLCO1A2, SLCO1B1, SLCO1B3, SLCO1B3-SLCO1B7, SLCO1C1, SLCO2B1, TSPO2
